GO term: 4-hydroxyphenylpyruvate dioxygenase activity
Species: Xenopus laevis
Database: Gene Ontology annotations
Description: Catalysis of the reaction: 4-hydroxyphenylpyruvate + O2 = homogentisate + CO2.
Identifier: GO:0003868
Parent terms: is a oxidoreductase activity, acting on single donors with incorporation of molecular oxygen, incorporation of two atoms of oxygen
Aspect: molecular function
Evidence codes: IEA electronic annotation

Genes annotated directly (3):
- hpd-like.2.L (4-hydroxyphenylpyruvate dioxygenase like gene 2 L homeolog): enables, IEA
- hpdl.S (4-hydroxyphenylpyruvate dioxygenase like S homeolog): enables, IEA
- hpd.L (4-hydroxyphenylpyruvate dioxygenase L homeolog): enables, IEA
